Relations of Homo sapiens SRRT in curated interaction databases, through Pathway Commons (part 2 of 2)

SRRT interacts with OSBPL8 (IntAct) [PMID 28877994]; OSGEP (BioGRID) [PMID 33961781]; P4HB (IntAct) [PMID 28877994]; PA2G4 (IntAct) [PMID 28877994]; PABPC1 (IntAct) [PMID 28877994]; PABPC5 (BioGRID) [PMID 33961781]; PACSIN2 (IntAct) [PMID 28877994]; PAICS (IntAct) [PMID 28877994]; PAIP1 (BioGRID) [PMID 33961781]; PALM (IntAct) [PMID 28877994]; PALM2AKAP2 (IntAct) [PMID 28877994]; PALM3 (IntAct) [PMID 28877994]; PALS1 (IntAct) [PMID 28877994]; PATL1 (IntAct) [PMID 28877994]; PAWR (IntAct) [PMID 28877994]; PBXIP1 (IntAct) [PMID 28877994]; PCBP1 (IntAct) [PMID 28877994]; PCBP2 (IntAct) [PMID 28877994]; PCGF1 (BioGRID) [PMID 26687479]; PCNA (IntAct) [PMID 28877994]; PCYT1A (IntAct) [PMID 28877994]; PDHA1 (IntAct/BioGRID) [PMID 28877994, 29128334]; PDIA4 (BioGRID) [PMID 35831314]; PDLIM1 (IntAct) [PMID 28877994]; PDLIM2 (IntAct) [PMID 28877994].
SRRT interacts with PGD (IntAct) [PMID 28877994]; PGK1 (IntAct) [PMID 28877994]; PHAX (BioGRID) [PMID 24981860, 35271311]; PHB1 (BioGRID) [PMID 27025967]; PHB2 (IntAct) [PMID 28877994]; PHGDH (IntAct) [PMID 28877994]; PICALM (IntAct) [PMID 28877994]; PIH1D1 (BioGRID) [PMID 28515276]; PIK3C2A (IntAct) [PMID 28877994]; PKP1 (BioGRID) [PMID 33961781]; PKP3 (BioGRID) [PMID 33961781]; PLA2G4B (BioGRID) [PMID 33961781]; PLBD1 (IntAct) [PMID 28877994]; PLCH1 (BioGRID) [PMID 35831314]; PLEKHA4 (BioGRID) [PMID 31091453]; PLEKHA7 (IntAct) [PMID 28877994]; PLEKHG1 (IntAct/BioGRID) [PMID 32203420]; PLEKHG3 (IntAct) [PMID 28877994]; PLIN3 (IntAct) [PMID 28877994]; PLS1 (IntAct) [PMID 28877994]; PLS3 (IntAct) [PMID 28877994]; PNN (IntAct) [PMID 28877994]; POLDIP2 (IntAct) [PMID 28877994]; POLR1B (BioGRID) [PMID 35831314]; POLR2A (BioGRID) [PMID 26344197].
SRRT interacts with PON2 (IntAct) [PMID 28877994]; POTEE (IntAct) [PMID 28877994]; PPA1 (IntAct) [PMID 28877994]; PPIB (BioGRID) [PMID 33961781]; PPL (IntAct/BioGRID) [PMID 28877994, 33961781]; PPME1 (IntAct) [PMID 28877994]; PPP1CA (IntAct) [PMID 28877994]; PPP1CB (IntAct) [PMID 28877994]; PPP1CC (BioGRID) [PMID 30344098]; PPP1R12A (IntAct) [PMID 28877994]; PPP1R9B (IntAct) [PMID 28877994]; PPP2CB (IntAct) [PMID 28877994]; PPP2R1A (IntAct) [PMID 28877994]; PPP2R5A (BioGRID) [PMID 33961781]; PPP2R5B (BioGRID) [PMID 33961781]; PPP4R1 (BioGRID) [PMID 35831314]; PPP4R3A (BioGRID) [PMID 35831314]; PPP6C (BioGRID) [PMID 22863883]; PPP6R3 (BioGRID) [PMID 22863883]; PRC1 (BioGRID) [PMID 31586073]; PRKACA (IntAct) [PMID 28877994]; PRKAG1 (IntAct) [PMID 28877994]; PRKCSH (BioGRID) [PMID 26344197]; PRKN (BioGRID) [PMID 35256949, 35509820]; PRMT1 (IntAct/BioGRID) [PMID 28877994, 34728620].
SRRT interacts with PRMT5 (IntAct) [PMID 28877994]; PROCR (IntAct) [PMID 28877994]; PRP4K (BioGRID) [PMID 35271311]; PRPSAP2 (IntAct) [PMID 28877994]; PRSS8 (IntAct) [PMID 28877994]; PRXL2A (BioGRID) [PMID 33961781]; PSMA3 (BioGRID) [PMID 22079093]; PSMC5 (IntAct) [PMID 28877994]; PSMC6 (IntAct) [PMID 28877994]; PSMD11 (IntAct) [PMID 28877994]; PSMD13 (IntAct) [PMID 28877994]; PSMD6 (IntAct) [PMID 28877994]; PSMD7 (IntAct) [PMID 28877994]; PSME3 (BioGRID) [PMID 26344197]; PSPC1 (BioGRID) [PMID 35271311]; PTBP1 (IntAct) [PMID 28877994]; PTGR1 (BioGRID) [PMID 33961781]; PURA (IntAct) [PMID 28877994]; QARS1 (IntAct) [PMID 28877994]; QPRT (IntAct) [PMID 28877994]; RAB25 (BioGRID) [PMID 33961781]; RAE1 (IntAct) [PMID 28877994]; RAF1 (BioGRID) [PMID 36244648]; RAI14 (IntAct) [PMID 28877994]; RALBP1 (IntAct) [PMID 28877994].
SRRT interacts with RALY (IntAct) [PMID 28877994]; RARA (BioGRID) [PMID 23402259]; RARS1 (IntAct) [PMID 28877994]; RBBP5 (IntAct/BioGRID) [PMID 22939629, 28877994]; RBM11 (BioGRID) [PMID 33961781]; RBM14 (BioGRID) [PMID 35271311]; RBM39 (BioGRID) [PMID 28302793, 35271311]; RBM4 (IntAct) [PMID 28877994]; RBM42 (BioGRID) [PMID 35271311]; RBM45 (IntAct/BioGRID) [PMID 26979993]; RBM7 (IntAct/BioGRID) [PMID 26496610]; RCN1 (IntAct) [PMID 28877994]; RDX (IntAct) [PMID 28877994]; REPS1 (IntAct) [PMID 28877994]; RFC4 (IntAct) [PMID 28877994]; RGS13 (IntAct/BioGRID) [PMID 28514442]; RING1 (BioGRID) [PMID 35831314]; RND3 (BioGRID) [PMID 31871319]; RNF40 (BioGRID) [PMID 35271311]; RNH1 (IntAct) [PMID 28877994]; RNPS1 (IntAct/BioGRID) [PMID 17353931]; RP2 (IntAct) [PMID 28877994]; RPL35A (BioGRID) [PMID 33961781]; RPL4 (IntAct) [PMID 28877994]; RPL5 (IntAct) [PMID 28877994].
SRRT interacts with RPL6 (IntAct) [PMID 28877994]; RPLP0 (IntAct) [PMID 28877994]; RPN1 (IntAct) [PMID 28877994]; RPRD1B (IntAct) [PMID 28877994]; RPSA (IntAct) [PMID 28877994]; RRBP1 (IntAct) [PMID 28877994]; RSF1 (BioGRID) [PMID 35831314]; RSPRY1 (IntAct) [PMID 28877994]; RTF2 (IntAct) [PMID 28877994]; RYBP (IntAct) [PMID 34316702]; S100A14 (BioGRID) [PMID 33961781]; S100A16 (BioGRID) [PMID 33961781]; S100A9 (BioGRID) [PMID 22939629]; SAFB (IntAct) [PMID 28877994]; SAMD9 (BioGRID) [PMID 33961781]; SAP18 (BioGRID) [PMID 22939629]; SAR1B (BioGRID) [PMID 33961781]; SBDS (BioGRID) [PMID 33961781]; SCEL (BioGRID) [PMID 33961781]; SDC4 (IntAct) [PMID 28877994]; SEC13 (IntAct) [PMID 28877994]; SEC23A (IntAct) [PMID 28877994]; SEC23B (IntAct) [PMID 28877994]; SEC24C (IntAct) [PMID 28877994]; SEH1L (IntAct) [PMID 28877994].
SRRT interacts with SEMA7A (IntAct) [PMID 28877994]; SEPHS1 (IntAct) [PMID 28877994]; SEPTIN2 (IntAct) [PMID 28877994]; SEPTIN7 (IntAct) [PMID 28877994]; SERBP1 (BioGRID) [PMID 33961781]; SERPINB1 (IntAct/BioGRID) [PMID 28877994, 33961781]; SERPINB13 (BioGRID) [PMID 33961781]; SERPINB2 (BioGRID) [PMID 33961781]; SERPINB3 (BioGRID) [PMID 33961781]; SERPINB4 (BioGRID) [PMID 33961781]; SERPINB5 (BioGRID) [PMID 33961781]; SERPINH1 (IntAct) [PMID 28877994]; SET (IntAct) [PMID 28877994]; SETD1A (IntAct) [PMID 28877994]; SF1 (IntAct) [PMID 26420826, 28877994]; SF3A1 (BioGRID) [PMID 35271311]; SF3A2 (IntAct/BioGRID) [PMID 17332742]; SF3B1 (BioGRID) [PMID 35271311]; SF3B3 (BioGRID) [PMID 26344197]; SFPQ (IntAct) [PMID 28877994]; SGF29 (IntAct) [PMID 28877994]; SGTA (IntAct) [PMID 28877994]; SH3GL1 (IntAct) [PMID 28877994]; SH3KBP1 (IntAct) [PMID 28877994]; SHCBP1 (BioGRID) [PMID 35831314].
SRRT interacts with SHKBP1 (IntAct) [PMID 28877994]; SIPA1L3 (IntAct) [PMID 28877994]; SIRT6 (BioGRID) [PMID 34244565]; SLBP (IntAct) [PMID 28877994]; SLC2A1 (IntAct) [PMID 28877994]; SLC2A3 (IntAct) [PMID 28877994]; SLC3A2 (IntAct) [PMID 28877994]; SMARCA5 (BioGRID) [PMID 35831314]; SMG1 (BioGRID) [PMID 35831314]; SMN1 (IntAct) [PMID 28877994]; SMN2 (IntAct) [PMID 28877994]; SMPDL3B (IntAct) [PMID 28877994]; SMTN (IntAct) [PMID 28877994]; SNCA (IntAct/BioGRID) [PMID 26496610]; SNIP1 (BioGRID) [PMID 26186194]; SNRNP40 (BioGRID) [PMID 35271311, 37689310]; SNRNP70 (IntAct/BioGRID) [PMID 28877994, 29802200]; SNRPA (BioGRID) [PMID 35271311]; SNRPB (BioGRID) [PMID 35271311]; SNRPB2 (BioGRID) [PMID 35271311]; SNRPC (BioGRID) [PMID 33961781, 35271311]; SNRPD2 (BioGRID) [PMID 35271311]; SNRPF (IntAct/BioGRID) [PMID 22365833, 35271311]; SNW1 (IntAct) [PMID 28877994]; SNX9 (IntAct) [PMID 28877994].
SRRT interacts with SOD1 (IntAct) [PMID 26496610]; SORBS1 (IntAct) [PMID 28877994]; SORBS2 (IntAct) [PMID 28877994]; SORBS3 (IntAct) [PMID 28877994]; SORD (IntAct) [PMID 28877994]; SOST (IntAct/BioGRID) [PMID 28514442, 33961781]; SP1 (BioGRID) [PMID 22266860]; SP7 (IntAct/BioGRID) [PMID 35140242]; SPECC1 (IntAct) [PMID 28877994]; SPECC1L (IntAct) [PMID 28877994]; SPINT1 (IntAct) [PMID 28877994]; SPRR3 (BioGRID) [PMID 33961781]; SPTAN1 (IntAct) [PMID 28877994]; SPTBN1 (IntAct) [PMID 28877994]; SQOR (BioGRID) [PMID 33961781]; SQSTM1 (IntAct) [PMID 28877994]; SRC (IntAct) [PMID 28877994]; SRP9 (BioGRID) [PMID 35271311]; SRPK2 (IntAct/BioGRID) [PMID 32707033]; SRPK3 (IntAct/BioGRID) [PMID 32707033]; SRRM2 (IntAct) [PMID 28877994]; SRSF10 (BioGRID) [PMID 34316707]; SRSF6 (BioGRID) [PMID 33961781]; SRSF7 (BioGRID) [PMID 33961781]; SSB (IntAct) [PMID 28877994].
SRRT interacts with SSR1 (IntAct) [PMID 28877994]; SSRP1 (BioGRID) [PMID 35271311, 35831314]; STARD10 (IntAct) [PMID 28877994]; STAT3 (BioGRID) [PMID 21988832]; STAU1 (BioGRID) [PMID 30948266]; STOML2 (IntAct) [PMID 28877994]; STON2 (IntAct) [PMID 28877994]; STRAP (IntAct) [PMID 28877994]; STUB1 (IntAct) [PMID 28877994]; STX3 (IntAct) [PMID 28877994]; SUGP1 (IntAct) [PMID 28877994]; SUGT1 (IntAct) [PMID 28877994]; SULT2B1 (BioGRID) [PMID 33961781]; SUMO2 (IntAct/BioGRID) [PMID 16169070, 32786267]; SUPT16H (BioGRID) [PMID 35831314]; SYN1 (BioGRID) [PMID 22939629]; SYNCRIP (IntAct) [PMID 28877994]; SYNJ1 (IntAct) [PMID 28877994]; SYNPO (IntAct) [PMID 28877994]; TACSTD2 (BioGRID) [PMID 33961781]; TAF15 (BioGRID) [PMID 29884807]; TAF6 (BioGRID) [PMID 35831314]; TALDO1 (IntAct) [PMID 28877994]; TARDBP (IntAct/BioGRID) [PMID 20020773, 28877994]; TBC1D2 (IntAct) [PMID 28877994].
SRRT interacts with TBC1D4 (IntAct) [PMID 28877994]; TBL1XR1 (IntAct) [PMID 28877994]; TBL2 (IntAct) [PMID 28877994]; TCEA1 (IntAct) [PMID 28877994]; TCOF1 (IntAct) [PMID 28877994]; TFG (IntAct) [PMID 28877994]; TFRC (IntAct) [PMID 28877994]; TGM1 (BioGRID) [PMID 33961781]; TGM3 (BioGRID) [PMID 33961781]; THG1L (IntAct) [PMID 28877994]; THOC6 (IntAct) [PMID 28877994]; TIMM50 (IntAct) [PMID 28877994]; TINF2 (IntAct/BioGRID) [PMID 26496610]; TIPARP (BioGRID) [PMID 35439318]; TJP1 (IntAct) [PMID 28877994]; TJP2 (IntAct/BioGRID) [PMID 28877994, 35831314]; TJP3 (IntAct) [PMID 28877994]; TLE3 (BioGRID) [PMID 37689310]; TMEM43 (IntAct) [PMID 28877994]; TMOD1 (IntAct) [PMID 28877994]; TMOD3 (IntAct) [PMID 28877994]; TMPO (IntAct) [PMID 28877994]; TMPRSS11D (BioGRID) [PMID 33961781]; TNIP2 (BioGRID) [PMID 27609421]; TNKS1BP1 (IntAct) [PMID 28877994].
SRRT interacts with TNRC6A (IntAct) [PMID 28877994]; TNRC6B (IntAct) [PMID 28877994]; TOM1 (IntAct) [PMID 28877994]; TOMM40 (IntAct) [PMID 28877994]; TOP1 (BioGRID) [PMID 35271311]; TP53BP1 (IntAct/BioGRID) [PMID 29656893]; TPM1 (IntAct) [PMID 28877994]; TRA2A (BioGRID) [PMID 26186194]; TRIM28 (IntAct/BioGRID) [PMID 26344197, 28877994]; TRIM29 (BioGRID) [PMID 33961781]; TRIM67 (BioGRID) [PMID 36215168]; TRIOBP (IntAct) [PMID 28877994]; TSSK2 (BioGRID) [PMID 22939629]; TUBA1B (IntAct) [PMID 28877994]; TUFM (IntAct) [PMID 28877994]; TWF1 (IntAct) [PMID 28877994]; TWF2 (IntAct) [PMID 28877994]; UACA (IntAct) [PMID 28877994]; UBB (IntAct) [PMID 28877994]; UBE2M (BioGRID) [PMID 28581483]; UBXN1 (IntAct) [PMID 28877994]; UNC45A (IntAct) [PMID 28877994]; USP11 (BioGRID) [PMID 36490346]; USP2 (BioGRID) [PMID 33074477]; USP5 (IntAct) [PMID 28877994].
SRRT interacts with USP7 (IntAct) [PMID 28877994]; VAV2 (IntAct/BioGRID) [PMID 18654987]; VCL (IntAct) [PMID 28877994]; VCP (IntAct) [PMID 28877994]; VIL1 (IntAct) [PMID 28877994]; VIM (IntAct/BioGRID) [PMID 16169070]; VIRMA (BioGRID) [PMID 35831314]; VPS26A (IntAct) [PMID 28877994]; VPS37B (IntAct) [PMID 28877994]; VTA1 (IntAct) [PMID 28877994]; WDHD1 (BioGRID) [PMID 35831314]; WDR1 (IntAct) [PMID 28877994]; WDR11 (BioGRID) [PMID 35831314]; WDR18 (IntAct) [PMID 28877994]; WDR5 (IntAct/BioGRID) [PMID 28877994, 33022573]; WDR77 (IntAct/BioGRID) [PMID 28877994, 28977470]; WDR82 (IntAct) [PMID 28877994]; XPO1 (BioGRID) [PMID 26673895]; XRCC1 (IntAct) [PMID 28877994]; XRCC5 (IntAct) [PMID 28877994]; XRCC6 (IntAct) [PMID 28877994]; XRN1 (IntAct) [PMID 28877994]; XRN2 (IntAct) [PMID 28877994]; YAP1 (IntAct) [PMID 28877994]; YBX1 (IntAct) [PMID 28877994].
SRRT interacts with YES1 (IntAct) [PMID 28877994]; YWHAE (IntAct) [PMID 28877994]; YWHAH (IntAct/BioGRID) [PMID 36931259]; ZBED1 (IntAct) [PMID 28877994]; ZBTB38 (BioGRID) [PMID 29490077]; ZC3H13 (BioGRID) [PMID 35831314]; ZC3H18 (IntAct/BioGRID) [PMID 26344197, 28514442, 29298432, 33961781]; ZCCHC3 (IntAct) [PMID 28877994]; ZFC3H1 (IntAct/BioGRID) [PMID 28514442, 33961781]; ZFP91 (BioGRID) [PMID 35831314]; ZG16B (BioGRID) [PMID 33961781]; ZNF185 (BioGRID) [PMID 33961781]; ZNF263 (BioGRID) [PMID 32051553]; ZNF703 (IntAct) [PMID 28877994]; ZRANB1 (BioGRID) [PMID 35944360].
SRRT is in a complex with ACIN1 (CORUM) [PMID 12226669]; ALYREF (CORUM) [PMID 12226669]; AQR (CORUM) [PMID 12226669]; BCAS2 (CORUM) [PMID 12226669]; BMI1 (CORUM) [PMID 15009096]; BUD13 (CORUM) [PMID 12226669]; BUD31 (CORUM) [PMID 12226669]; CACTIN (CORUM) [PMID 12226669]; CBX3 (CORUM) [PMID 15009096]; CBX8 (CORUM) [PMID 15009096]; CD2BP2 (CORUM) [PMID 12226669]; CDC40 (CORUM) [PMID 12226669]; CDC5L (CORUM) [PMID 12226669]; CDK12 (CORUM) [PMID 12226669]; CENPA (CORUM) [PMID 15009096]; CENPB (CORUM) [PMID 15009096]; CENPC (CORUM) [PMID 15009096]; CENPH (CORUM) [PMID 15009096]; CENPI (CORUM) [PMID 15009096]; CENPK (CORUM) [PMID 15009096]; CENPL (CORUM) [PMID 15009096]; CENPM (CORUM) [PMID 15009096]; CENPO (CORUM) [PMID 15009096]; CENPU (CORUM) [PMID 15009096]; CFAP20 (CORUM) [PMID 12226669].
SRRT is in a complex with CIRBP (CORUM) [PMID 12226669]; COBLL1 (CORUM) [PMID 15009096]; CPSF6 (CORUM) [PMID 12226669]; CRNKL1 (CORUM) [PMID 12226669]; CTNNBL1 (CORUM) [PMID 12226669]; CUL4A (CORUM) [PMID 15009096]; CWC15 (CORUM) [PMID 12226669]; CWC22 (CORUM) [PMID 12226669]; DDB1 (CORUM) [PMID 15009096]; DDX17 (CORUM) [PMID 12226669]; DDX23 (CORUM) [PMID 12226669]; DDX39B (CORUM) [PMID 12226669]; DDX3X (CORUM) [PMID 12226669]; DDX41 (CORUM) [PMID 12226669]; DDX46 (CORUM) [PMID 12226669]; DDX5 (CORUM) [PMID 12226669]; DHX15 (CORUM) [PMID 12226669]; DHX16 (CORUM) [PMID 12226669]; DHX38 (CORUM) [PMID 12226669, 15009096]; DHX8 (CORUM) [PMID 12226669]; DHX9 (CORUM) [PMID 12226669]; DNAJC8 (CORUM) [PMID 12226669]; EFTUD2 (CORUM) [PMID 12226669]; EIF4A3 (CORUM) [PMID 12226669]; ESS2 (CORUM) [PMID 12226669].
SRRT is in a complex with FBL (CORUM) [PMID 15009096]; HSPA5 (CORUM) [PMID 15009096]; HSPA8 (CORUM) [PMID 15009096]; HTATSF1 (CORUM) [PMID 12226669]; IGF2BP3 (CORUM) [PMID 12226669]; IK (CORUM) [PMID 12226669]; ISY1 (CORUM) [PMID 12226669]; KIF23 (CORUM) [PMID 15009096]; LSM2 (CORUM) [PMID 12226669]; LSM3 (CORUM) [PMID 12226669]; LSM4 (CORUM) [PMID 12226669]; LSM6 (CORUM) [PMID 12226669]; LSM7 (CORUM) [PMID 12226669]; LUC7L3 (CORUM) [PMID 12226669]; MAGOH (CORUM) [PMID 12226669]; MFAP1 (CORUM) [PMID 12226669]; MOV10 (CORUM) [PMID 12226669]; MTREX (CORUM) [PMID 12226669]; NCBP1 (CORUM) [PMID 12226669]; NCBP2 (CORUM) [PMID 12226669]; NUDT21 (CORUM) [PMID 12226669]; NUP93 (CORUM) [PMID 15009096]; PABPC1 (CORUM) [PMID 12226669]; PAXBP1 (CORUM) [PMID 12226669]; PLPPR3 (CORUM) [PMID 15009096].
SRRT is in a complex with PLRG1 (CORUM) [PMID 12226669]; PPIE (CORUM) [PMID 12226669]; PPIH (CORUM) [PMID 12226669]; PPIL1 (CORUM) [PMID 12226669]; PPIL2 (CORUM) [PMID 12226669]; PPIL3 (CORUM) [PMID 12226669]; PPM1G (CORUM) [PMID 12226669]; PPWD1 (CORUM) [PMID 12226669]; PRP4K (CORUM) [PMID 12226669]; PRPF18 (CORUM) [PMID 12226669]; PRPF19 (CORUM) [PMID 12226669]; PRPF3 (CORUM) [PMID 12226669]; PRPF31 (CORUM) [PMID 12226669]; PRPF4 (CORUM) [PMID 12226669]; PRPF40A (CORUM) [PMID 12226669]; PRPF6 (CORUM) [PMID 12226669]; PRPF8 (CORUM) [PMID 12226669]; PUF60 (CORUM) [PMID 12226669]; RACGAP1 (CORUM) [PMID 15009096]; RBM15 (CORUM) [PMID 12226669]; RBM17 (CORUM) [PMID 12226669]; RBM22 (CORUM) [PMID 12226669]; RBM25 (CORUM) [PMID 12226669]; RBM39 (CORUM) [PMID 12226669]; RBM8A (CORUM) [PMID 12226669].
SRRT is in a complex with RING1 (CORUM) [PMID 15009096]; RNF2 (CORUM) [PMID 15009096]; RNPS1 (CORUM) [PMID 12226669]; RSF1 (CORUM) [PMID 15009096]; SART1 (CORUM) [PMID 12226669]; SF1 (CORUM) [PMID 12226669]; SF3A1 (CORUM) [PMID 12226669]; SF3A2 (CORUM) [PMID 12226669]; SF3A3 (CORUM) [PMID 12226669]; SF3B1 (CORUM) [PMID 12226669]; SF3B2 (CORUM) [PMID 12226669]; SF3B3 (CORUM) [PMID 12226669]; SF3B4 (CORUM) [PMID 12226669]; SF3B6 (CORUM) [PMID 12226669]; SHCBP1 (CORUM) [PMID 15009096]; SLU7 (CORUM) [PMID 12226669]; SMARCA5 (CORUM) [PMID 15009096]; SMNDC1 (CORUM) [PMID 12226669]; SMU1 (CORUM) [PMID 12226669]; SNRNP200 (CORUM) [PMID 12226669]; SNRNP27 (CORUM) [PMID 12226669]; SNRNP40 (CORUM) [PMID 12226669]; SNRNP70 (CORUM) [PMID 12226669]; SNRPA (CORUM) [PMID 12226669]; SNRPA1 (CORUM) [PMID 12226669].
SRRT is in a complex with SNRPB (CORUM) [PMID 12226669]; SNRPB2 (CORUM) [PMID 12226669]; SNRPC (CORUM) [PMID 12226669]; SNRPD1 (CORUM) [PMID 12226669]; SNRPD2 (CORUM) [PMID 12226669]; SNRPD3 (CORUM) [PMID 12226669]; SNRPE (CORUM) [PMID 12226669]; SNRPF (CORUM) [PMID 12226669]; SNRPG (CORUM) [PMID 12226669]; SNU13 (CORUM) [PMID 12226669]; SNW1 (CORUM) [PMID 12226669]; SPEN (CORUM) [PMID 12226669]; SRRM1 (CORUM) [PMID 12226669]; SRRM2 (CORUM) [PMID 12226669]; SRSF1 (CORUM) [PMID 12226669]; SRSF11 (CORUM) [PMID 12226669]; SRSF2 (CORUM) [PMID 12226669]; SRSF3 (CORUM) [PMID 12226669]; SRSF4 (CORUM) [PMID 12226669]; SRSF5 (CORUM) [PMID 12226669]; SRSF6 (CORUM) [PMID 12226669]; SRSF7 (CORUM) [PMID 12226669]; SRSF9 (CORUM) [PMID 12226669]; SSRP1 (CORUM) [PMID 15009096]; SUPT16H (CORUM) [PMID 15009096].
SRRT is in a complex with SYF2 (CORUM) [PMID 12226669]; TCERG1 (CORUM) [PMID 12226669]; TFIP11 (CORUM) [PMID 12226669]; THOC1 (CORUM) [PMID 12226669]; THOC2 (CORUM) [PMID 12226669]; THOC3 (CORUM) [PMID 12226669]; THOC5 (CORUM) [PMID 12226669]; THOC6 (CORUM) [PMID 12226669]; THOC7 (CORUM) [PMID 12226669]; TRA2B (CORUM) [PMID 12226669]; TRIR (CORUM) [PMID 12226669]; TXNL4A (CORUM) [PMID 12226669]; U2AF1 (CORUM) [PMID 12226669]; U2AF2 (CORUM) [PMID 12226669]; U2SURP (CORUM) [PMID 12226669]; USP39 (CORUM) [PMID 12226669]; VIRMA (CORUM) [PMID 12226669, 15009096]; WBP11 (CORUM) [PMID 12226669]; WDR11 (CORUM) [PMID 15009096]; WTAP (CORUM) [PMID 12226669, 15009096]; XAB2 (CORUM) [PMID 12226669]; ZC3H13 (CORUM) [PMID 15009096]; ZFP91 (CORUM) [PMID 15009096]; ZNF207 (CORUM) [PMID 12226669].